Organism: Homo sapiens
Source: Harmonizome
Gene-disease associations sourced from curated repositories, GWAS catalogues, animal models and the scientific literature

Multiple Self-Healing Squamous Epithelioma: CDC14B, FANCC, PTCH1, SPTLC1, TGFBR1, ZNF169
Lung Disease, Immunodeficiency, And Chromosome Breakage Syndrome: ENTREP2, NSMCE3
Abnormality Of The Thymus: ADRB2, EPG5, FRAS1, NSMCE3, TBX1
  Abnormality of the thymus, an organ located in the upper anterior portion of the chest cavity just behind the sternum and whose main function is to provide an environment for T lymphocyte maturation. (Human Phenotype Ontology, HP_0000777)
Cytomegalovirus Hepatitis: CDK9
Fibrosing Disease: BGN, DCN, SPRR2A
Paralytic Strabismus: CHN1, TUBB3
Contact Urticaria: SELE
Broad Distal Phalanx Of The Hallux: HOXD13
  An increase in width of the distal phalanx of the big toe. (Human Phenotype Ontology, HP_0010077)
L-2-Hydroxyglutaric Acidemia: L2HGDH
Vacuolar Myelopathy: IL10, IL1A, MBP, TNF
Lupus Vasculitis: SERP1
Endometrial Squamous Cell Carcinoma: TP53
Intracranial Haemangiopericytoma: FOLH1
Mantle Lymphoma: CCND1
Copper Toxicosis, Idiopathic: CADM1, CHGA
Hallucinogen Persisting Perception Disorder: DNASE1L3
Autoinflammation: IL18, NLRC4, NLRP1, NLRP12, PLCG2
Chronic Thrombocytopenia: THPO
Salivary Gland Epithelial Myoepithelial Carcinoma: AKT1, MYB, PIK3CG
Breast Small Cell Carcinoma: CD274, PIK3CA, TP53
Hemoglobin E Trait: G6PD, HBA1, HBA2
Conjunctival Dermolipoma: PITX2
Generalized Morphea: BTG3, COL1A2, TGFB1
Stimulant Dependence: COMT
Deficiency Of Phosphoglycerate Kinase: IMPDH1, PGK1
Experimental Organism Malignant Hepatocholangiocellular Carcinoma: KRT7
Acute Mucositis: TGFB1
Secretory Adenoma Of Pituitary: RSPO2
Atrophy Of Liver: CCL4, GPT, PPP1R15A
Rapid Ventricular Response: FAF1

Collection: DisGeNET Gene-Disease Associations
